# ESRRG (estrogen related receptor gamma)

Organism: Homo sapiens
Source: TFLink, small- and large-scale evidence

Targets (1):
- NR0B1 (nuclear receptor subfamily 0 group B member 1)
